# respiratory insufficiency due to muscle weakness

Organism: Homo sapiens
Source: Harmonizome dataset HPO Gene-Disease Associations
Set type: phenotype
Association: gene-phenotype associations by mapping disease genes to disease phenotypes
Measurement: association by data aggregation

Genes (48):
- LAMA2 (laminin subunit alpha 2)
- COX14 (cytochrome c oxidase assembly factor COX14)
- PLEKHG5 (pleckstrin homology and RhoGEF domain containing G5)
- TARDBP (TAR DNA binding protein)
- CNTN1 (contactin 1)
- GAA (alpha glucosidase)
- CRYAB (crystallin alpha B)
- POMK (protein O-mannose kinase)
- COL6A1 (collagen type VI alpha 1 chain)
- TK2 (thymidine kinase 2)
- COA5 (cytochrome c oxidase assembly factor 5)
- FASTKD2 (FASTK mitochondrial RNA regulator 2)
- TPM3 (tropomyosin 3)
- NEB (nebulin)
- COX10 (cytochrome c oxidase assembly factor heme A:farnesyltransferase COX10)
- DOK7 (docking protein 7)
- MATR3 (matrin 3)
- COX20 (cytochrome c oxidase assembly factor COX20)
- CHMP2B (charged multivesicular body protein 2B)
- COLQ (collagen like tail subunit of asymmetric acetylcholinesterase)
- CHRNA1 (cholinergic receptor nicotinic alpha 1 subunit)
- TNPO3 (transportin 3)
- FHL1 (four and a half LIM domains 1)
- YARS2 (tyrosyl-tRNA synthetase 2)
- POLG (DNA polymerase gamma, catalytic subunit)
- CHRNB1 (cholinergic receptor nicotinic beta 1 subunit)
- UBA1 (ubiquitin like modifier activating enzyme 1)
- ACTA1 (actin alpha 1, skeletal muscle)
- COL6A3 (collagen type VI alpha 3 chain)
- COX6B1 (cytochrome c oxidase subunit 6B1)
- AIFM1 (apoptosis inducing factor mitochondria associated 1)
- ERBB4 (erb-b2 receptor tyrosine kinase 4)
- SELENON (selenoprotein N)
- CFL2 (cofilin 2)
- PET100 (PET100 cytochrome c oxidase chaperone)
- RAPSN (receptor associated protein of the synapse)
- CHRNE (cholinergic receptor nicotinic epsilon subunit)
- ASAH1 (N-acylsphingosine amidohydrolase 1)
- SUCLA2 (succinate-CoA ligase ADP-forming subunit beta)
- LMNA (lamin A/C)
- CHAT (choline O-acetyltransferase)
- CHRND (cholinergic receptor nicotinic delta subunit)
- DES (desmin)
- TACO1 (translational activator of cytochrome c oxidase I)
- MUSK (muscle associated receptor tyrosine kinase)
- BIN1 (bridging integrator 1)
- COL6A2 (collagen type VI alpha 2 chain)
- TPI1 (triosephosphate isomerase 1)

Link: http://compbio.charite.de/hpoweb/showterm?id=HP:0002747
